# Becker muscular dystrophy

Organism: Rattus norvegicus
Source: Alliance of Genome Resources disease annotations
Evidence codes: IEA electronic annotation

A muscular dystrophy that involves slowly worsening muscle weakness of the legs and pelvis, and has material basis in X-linked recessive inheritance of mutation in the dystrophin gene on chromosome Xp21.

Associated genes (1):
- Dmd (dystrophin): implicated via orthology, IEA based on DMD (Hsa), Dmd (Mmu)

Identifier: DOID:9883
Synonyms: Becker's muscular dystrophy; benign congenital myopathy; benign pseudohypertrophic muscular dystrophy; BMD; muscular dystrophy, Becker type; pseudohypertrophic progressive muscular dystrophy, Becker type
Parent terms: is a muscular dystrophy
